# hsa-miR-4778-5p

Organism: Homo sapiens
Source: Harmonizome dataset TargetScan Predicted Conserved microRNA Targets
Set type: microRNA
Association: target gene-microRNA associations predicted using conserved miRNA seed sequences
Measurement: association by computational motif search

Genes (359):
USP2, PIK3R1, LSM14A, ASXL1, ZNF3, AKAP5, ARNT, TMEM248, GTPBP2, NAP1L4, DNAJC25, SRRM1, POP1, TMEM132A, HDGFL3, UNC119B, GRAMD1B, IFI6, BACE1, GNG12, KMT2C, RNF6, DDX56, UBE2N, PLAAT3,
TMCO6, SLIT1, OMA1, PCDH9, DCTN6, SLC6A2, USP34, DICER1, BRD3, NDC1, ABI3BP, SLC44A3, FOXR2, EZR, AKAP14, PPP2R5C, ZNF630, EBF1, FAM229B, RAB5A, MTHFD1, SMAD4, IRAK1BP1, ZIC1, SH3GLB1,
WDR26, UBE2B, CNOT11, PLAGL2, RAB1A, MARCHF6, NRK, AHSA2P, NR6A1, CDC50B, VPS53, ELMOD2, SMARCE1, PCSK1, PDE9A, GLIS3, CUX2, CA11, HJV, TRAPPC1, REXO1, ZNF345, RBM5, TMEM108, NR2F2,
SLC25A22, ANK3, HMGCR, TMEM170B, CALML4, ATP11A, KPNA6, UNKL, CHD9, EAF1, ARFGEF1, MYT1L, MGAT1, CCNT2, KSR2, LRRC15, NEUROD1, SYT9, PEDS1, MBD5, TNFRSF9, HERPUD2, GPR12, RBBP6, SHISA9,
NUDT13, ZNF280D, PTPRD, IQSEC1, BCL2L11, NRIP1, SIX4, CECR2, WDR35, YTHDF3, CREB1, GNB4, RRP1B, SLC25A12, DAG1, LIMCH1, IRS2, NYAP1, TSPAN5, SERPINB7, R3HDM2, TMF1, EMP2, CLYBL, SLC30A4,
WDR33, MTMR12, A1CF, BBS9, SHMT1, NTN4, ZNF292, LCORL, SLC7A14, XRCC2, NWD1, RASAL2, EEF1A1, DCP2, KCNK3, AP3D1, YWHAE, KRIT1, LVRN, IDH3A, DYRK2, NPR2, RNF111, PGP, PROK2,
THAP1, JAG2, ABCA12, ZHX3, ACTC1, ERCC4, KCNMA1, TBL1XR1, WNT1, CBX7, APP, MPP2, DKK2, RERE, THAP3, BICD2, SBSPON, OLA1, ERO1B, PAFAH1B2, RAB5B, AKIRIN1, C5orf22, RAB39B, RECQL4,
SLCO4C1, RPS6KB1, TTBK1, BSN, UHRF1, FBXO28, BET1, FBXL17, GPD2, RNF144A, CHP1, ARV1, VWA3B, TMBIM6, MTCH2, COL5A2, DLX1, ARID3B, UBE2D3, CDH2, SLC4A8, PHTF2, LCLAT1, ANKRD13C, ZNRF3,
PSMB2, ST8SIA2, SOCS6, RUNX1T1, NCBP2, CAPN12, PHF14, RIC3, TMLHE, NFX1, EYA4, VTI1A, SFR1, SASH1, EML1, DNAJA2, DIP2A, ARAF, ARHGAP30, NCK2, GLYR1, CD109, CELF4, RBM18, SPATS2L,
TMEM178B, MYH7, REEP1, TEX264, ELP1, GPX2, TAPT1, IGF2BP2, MYO5B, SYN3, BBS12, DCTN5, MACROD2, SNX9, MAP1LC3A, MICU3, MTDH, GFRA1, PHF24, LYZL4, GRID1, GGCX, RGSL1, UVRAG, TTPA,
KLF3, PRUNE2, RFLNB, GPR173, SH3KBP1, UPP2, ST3GAL2, ALCAM, CYLC1, PRKCA, TBX2, PXYLP1, HCFC1, CADM3, TRHDE, PTCH1, WDR6, PDIA3, UBE2R2, GPX8, ZNF428, SGCZ, CLEC5A, PCYT1B, COMMD2,
ATP6V1C2, SLC17A7, UBL3, PUM2, EGR3, POU2F2, SLC49A4, CELF2, ADAM12, MMP8, CNTD1, APC, GLUL, CCDC71L, SHC3, PLCB4, CEP85L, KANSL3, SOWAHC, E2F3, DSEL, ASPNAT, TPM3, N4BP3, ARID2,
ABHD5, NAV3, PPIL1, ITCH, CCDC6, AASS, MACC1, PRSS23, RHOG, HAUS6, NFIB, RNF4, ATP1B2, TRAF6, KIAA1549L, BCAM, PALM2AKAP2, GNAI2, IPMK, TIMP3, CHIC1, RNF138, MAP2K4, ZCCHC24, C2CD4A,
THRB, ATXN7L1, INO80D, FAM216B, AGPS, GATC, PIGK, NOL4L, SYNPO2, ZFX, ZBTB38, PGAP1, MTF1, PTGR3, ITPRIPL2, SLC22A3, ATXN3, TFCP2L1, SYT15, FZD5, PODXL, TENM4, MYO5A, ENAH, ADARB2,
BCAT1, RIMKLA, DCX, ZYG11B, FUT9, SLC38A1, MTHFR, FOXP2, KCMF1

Link: http://www.targetscan.org/cgi-bin/targetscan/vert_70/targetscan.cgi?mirg=hsa-miR-4778-5p
